Relations of Homo sapiens RFPL2 in curated interaction databases, through Pathway Commons

RFPL2 interacts with AHNAK (IntAct/BioGRID) [PMID 28514442]; BACH1 (IntAct/BioGRID) [PMID 26186194, 28514442, 33961781]; DMWD (IntAct/BioGRID) [PMID 26186194, 28514442, 33961781]; DYRK1A (IntAct/BioGRID) [PMID 26186194, 28514442]; HNF4A (BIND) [PMID 14988562]; HSPA2 (BioGRID) [PMID 33961781]; HSPA6 (BioGRID) [PMID 33961781]; HSPA8 (BioGRID) [PMID 33961781]; MDM2 (BioGRID) [PMID 26186194]; MIOS (IntAct/BioGRID) [PMID 26186194, 28514442, 33961781]; NR3C1 (BioGRID) [PMID 27803151]; PASK (BioGRID) [PMID 26186194]; PHLPP1 (IntAct/BioGRID) [PMID 26186194, 28514442, 33961781]; POLA2 (BioGRID) [PMID 33961781]; RB1 (IntAct/BioGRID) [PMID 26186194, 28514442, 33961781]; RFPL3 (IntAct/BioGRID) [PMID 26186194, 28514442, 33961781]; TTC5 (BioGRID) [PMID 26186194, 33961781]; TUBA1A (BioGRID) [PMID 33961781]; UXT (BioGRID) [PMID 33961781]; WDR73 (IntAct/BioGRID) [PMID 26186194, 28514442, 33961781]; ZNF507 (IntAct/BioGRID) [PMID 26186194, 28514442, 33961781]; ZNG1A (IntAct/BioGRID) [PMID 26186194, 28514442].